Organism: Homo sapiens
Source: miEAA, miRPathDB GO Molecular function mature

microRNAs (1):
- hsa-miR-335-5p

microRNA set: serine-type peptidase activity
